KRT74
Homo sapiens, miEAA, miRTarBase mature

microRNAs (10):
- hsa-miR-6875-3p
- hsa-miR-3688-5p
- hsa-miR-3691-3p
- hsa-miR-4651
- hsa-miR-4778-3p
- hsa-miR-1306-5p
- hsa-miR-4470
- hsa-miR-608
- hsa-miR-877-3p
- hsa-miR-224-5p
